fatty acid alpha-oxidation
Saccharomyces cerevisiae S288C, Gene Ontology annotations

A metabolic pathway by which 3-methyl branched fatty acids are degraded. These compounds are not degraded by the normal peroxisomal beta-oxidation pathway, because the 3-methyl blocks the dehydrogenation of the hydroxyl group by hydroxyacyl-CoA dehydrogenase. The 3-methyl branched fatty acid is converted in several steps to pristenic acid, which can then feed into the beta-oxidative pathway.

Identifier: GO:0001561
Parent terms: is a fatty acid catabolic process; is a fatty acid oxidation
Aspect: biological process
Evidence codes: IBA biological aspect of ancestor; IDA direct assay; IEA electronic annotation

Genes annotated directly (4):
- BIO1: involved in, IEA
- MPO1 (2-hydroxy-palmitic acid dioxygenase MPO1): involved in, IDA PMID:30530523
- PXP1 (putative indolepyruvate decarboxylase family protein): involved in, IBA
- YJR154W (uncharacterized protein): involved in, IEA
